GOBP_CARBOHYDRATE_DERIVATIVE_BIOSYNTHETIC_PROCESS
Homo sapiens, MSigDB 2026.2.Hs, GO biological process

carbohydrate derivative biosynthetic process

Exact source: GO:1901137

Members (614):
A3GALT2, A4GALT, A4GNT, ABCA2, ABCA7, ABCC5, ACER2, ACOT8, ADA, ADA2, ADAM10, ADCY1, ADCY10, ADCY2, ADCY3, ADCY4, ADCY5, ADCY6, ADCY7, ADCY8, ADCY9, ADCYAP1R1, ADK, ADSL, ADSS1,
ADSS2, AGO2, AK1, AK2, AK3, AK4, AK5, AK9, ALDOA, ALG1, ALG10, ALG10B, ALG11, ALG12, ALG13, ALG14, ALG1L2, ALG2, ALG3, ALG5, ALG6, ALG8, ALG9, AMDHD2, AMPD1,
AMPD2, AMPD3, ANGPT1, ANTKMT, AP2A1, APRT, AQP11, ARFGEF1, ARV1, ATIC, ATP5F1A, ATP5F1B, ATP5F1C, ATP5F1D, ATP5F1E, ATP5F1EP2, ATP5IF1, ATP5MC1, ATP5MC2, ATP5MC3, ATP5ME, ATP5MF, ATP5MG, ATP5MGL, ATP5MJ,
ATP5MK, ATP5PB, ATP5PD, ATP5PF, ATP5PO, ATP6V0C, ATP7A, ATPSCKMT, B3GALNT1, B3GALNT2, B3GALT1, B3GALT2, B3GALT4, B3GALT5, B3GALT6, B3GALT9, B3GAT1, B3GAT2, B3GAT3, B3GLCT, B3GNT2, B3GNT3, B3GNT4, B3GNT5, B3GNT6,
B3GNT7, B3GNT8, B3GNT9, B4GALNT1, B4GALNT2, B4GALT1, B4GALT4, B4GALT5, B4GALT6, B4GALT7, B4GAT1, BACE2, BMPR1B, BMPR2, C1GALT1C1, C1GALT1C1L, C20orf173, CAD, CANT1, CARTPT, CCDC134, CCL19, CCL21, CDA, CDADC1,
CERK, CERS2, CHP1, CHPF, CHPF2, CHST1, CHST10, CHST11, CHST12, CHST13, CHST14, CHST15, CHST2, CHST3, CHST4, CHST5, CHST6, CHST7, CHST8, CHST9, CHSY1, CHSY3, CLTC, CMAS, CMPK1,
CMPK2, COG3, COG7, COLGALT1, COX11, CRPPA, CSGALNACT1, CSGALNACT2, CTNNB1, CTPS1, CTPS2, CWH43, DAD1, DCK, DCTD, DDOST, DEGS1, DERL3, DGUOK, DHDDS, DHFR2, DHODH, DNAJC30, DNPH1, DOLPP1,
DPAGT1, DPM1, DPM2, DPM3, DSE, DSEL, DTYMK, DUT, EDNRB, EGF, ENGASE, ENO1, ENTPD5, ENTPD6, EOGT, EXT1, EXT2, EXTL1, EXTL2, EXTL3, FA2H, FAM20B, FCSK, FKRP, FKTN,
FOXL1, FPGT, FUOM, FUT1, FUT2, FUT3, FUT4, FUT5, FUT6, FUT7, FUT8, FUT9, G6PD, GAL3ST1, GAL3ST2, GAL3ST3, GAL3ST4, GALNT1, GALNT10, GALNT11, GALNT12, GALNT13, GALNT14, GALNT15, GALNT16,
GALNT17, GALNT18, GALNT2, GALNT3, GALNT4, GALNT5, GALNT6, GALNT7, GALNT8, GALNT9, GALNTL6, GANAB, GANC, GART, GATA1, GBA1, GBA2, GBGT1, GCNT1, GCNT2, GCNT3, GCNT4, GDPD5, GFPT1, GFPT2,
GFUS, GK, GK2, GK5, GLCE, GLTP, GMDS, GMPPA, GMPPB, GMPS, GNE, GNPDA1, GNPDA2, GNPNAT1, GNPTAB, GNPTG, GOLGA2, GOLPH3, GORAB, GPAA1, GUCY1A1, GUCY1A2, GUCY1B1, GUCY2C, GUCY2D,
GUCY2F, GUK1, GXYLT1, GXYLT2, HAS1, HAS2, HAS3, HBEGF, HEXA, HK1, HNF1A, HPRT1, HS2ST1, HS3ST1, HS3ST2, HS3ST3A1, HS3ST3B1, HS3ST4, HS3ST5, HS3ST6, HS6ST1, HS6ST2, HS6ST3, IGF1, IL1B,
IL33, IL4, IMPDH1, IMPDH2, ITM2A, ITM2B, ITM2C, JAK3, KDSR, KRTCAP2, LARGE1, LARGE2, LCMT2, LDHC, LINC03106, MAGT1, MAN1A1, MAN1A2, MAN1B1, MAN1C1, MAN2A1, MAN2A2, MAP2K1, MAPDA, MESD,
MEST, MGAT1, MGAT2, MGAT3, MGAT4A, MGAT4B, MGAT4C, MGAT4D, MGAT5, MGAT5B, MIMS2, MIR101-1, MIR106A, MIR144, MIR147A, MIR153-1, MIR17, MIR20A, MIR298, MIR31, MIR323A, MIR455, MIR520C, MIR644A, MIR675,
MOGS, MPDU1, MPI, MPPE1, MT-ATP6, MT-ATP8, MT-ND1, MT-ND2, MT-ND3, MT-ND4, MT-ND4L, MT-ND5, MT-ND6, NAGK, NANP, NANS, NDST1, NDST2, NDST3, NDST4, NDUFA1, NDUFA10, NDUFA11, NDUFA12, NDUFA13,
NDUFA2, NDUFA3, NDUFA5, NDUFA6, NDUFA7, NDUFA8, NDUFA9, NDUFAB1, NDUFB1, NDUFB10, NDUFB11, NDUFB2, NDUFB3, NDUFB4, NDUFB5, NDUFB6, NDUFB7, NDUFB8, NDUFB9, NDUFC1, NDUFC2, NDUFS1, NDUFS2, NDUFS3, NDUFS4,
NDUFS5, NDUFS6, NDUFS7, NDUFS8, NDUFV1, NDUFV2, NDUFV3, NECAB1, NECAB2, NECAB3, NFKB1, NME1, NME2, NME3, NME4, NME5, NME6, NME7, NME9, NPC1, NPPA, NPPB, NPPC, NPR1, NPR2,
NTSR1, NUDT14, NUDT2, NUS1, OGA, OGT, OST4, OSTC, PAICS, PAPSS1, PAPSS2, PARP1, PCK1, PCK2, PDGFB, PFAS, PGAP2, PGAP3, PGAP4, PGM2, PGM3, PID1, PIGA, PIGB, PIGC,
PIGF, PIGG, PIGH, PIGK, PIGL, PIGM, PIGN, PIGO, PIGP, PIGQ, PIGS, PIGT, PIGU, PIGV, PIGW, PIGX, PIGY, PIGZ, PINK1, PLCB1, PLEKHA8, PLOD3, PMM1, PMM2, POFUT1,
POFUT2, POFUT3, POFUT4, POGLUT1, POGLUT2, POGLUT3, POMGNT1, POMGNT2, POMK, POMT1, POMT2, PPARA, PPAT, PRKAA1, PRKAG2, PRKCSH, PRKN, PRPS1, PRPS1L1, PRPS2, PRPSAP1, PRPSAP2, PRTFDC1, PXYLP1, QNG1,
RAMP1, RECK, RFK, RFT1, RPN1, RPN2, RRM1, RRM2, RRM2B, RXYLT1, SCCPDH, SDHA, SDHB, SDHC, SDHD, SERP1, SGMS1, SHMT1, SLC10A7, SLC25A10, SLC25A13, SLC25A35, SLC2A10, SLC30A5, SLC35A1,
SLC35A4, SLC35B2, SLC35C1, SLC35D2, SLC35G3, SLC39A8, SOAT1, SPHK2, SPTLC1, SPTLC2, SPTSSA, SRD5A3, ST3GAL1, ST3GAL2, ST3GAL3, ST3GAL4, ST3GAL5, ST3GAL6, ST6GAL1, ST6GAL2, ST6GALNAC1, ST6GALNAC2, ST6GALNAC3, ST6GALNAC4, ST6GALNAC5,
ST6GALNAC6, ST8SIA1, ST8SIA2, ST8SIA3, ST8SIA4, ST8SIA5, ST8SIA6, STAT3, STOML2, STT3A, STT3B, TAFAZZIN, TCF7L2, TET1, TET2, TET3, TGDS, TGFB1, TK1, TK2, TKT, TM9SF2, TMEM258, TMEM260, TMEM59,
TMSB4X, TMTC1, TMTC2, TMTC3, TMTC4, TNIP1, TPI1, TRAK1, TRAK2, TREM2, TUSC3, TYMS, TYW1, TYW1B, TYW2, TYW3, TYW5, UAP1, UAP1L1, UBE2J1, UCK1, UCK2, UCKL1, UGCG, UGDH,
UGGT1, UGGT2, UGT8, UMPS, UPP1, UPP2, UPRT, UST, UXS1, VCP, VPS9D1, XXYLT1, XYLT1, XYLT2
